methoctramine
Homo sapiens, Harmonizome dataset CTD Gene-Chemical Interactions

A tetramine that is N,N'-bis(6-aminohexyl)octane-1,8-diamine where the primary amino groups both carry 2-methoxybenzyl substituents. (Chemical Entities of Biological Interest Ontology, CHEBI_73339)

Link: http://ctdbase.org/detail.go?type=chem&acc=C054938
Set type: chemical
Association: gene-chemical associations by manual literature curation
Measurement: association by literature curation

Genes (13):
CHRM1 CHRM2 CHRM4 CHRM5 MAPK1 MAPK3 NFKB1 NOS1 NOS2 ODC1 RELA SAT1 TP53
